alcoholism; recurrence
Homo sapiens, Harmonizome dataset GAD Gene-Disease Associations

disease cluster belonging to disease group chemdependency (Genetic Association Database)

Set type: disease
Association: gene-disease associations curated from genetic association studies
Measurement: genetic association by data aggregation from genome-wide association and other genetic association studies

Genes (7):
COMT, HTR1A, OPRM1, BDNF, SLC6A4, TPH2, HTR2A
